Disease: congenital myasthenic syndrome
Species: Homo sapiens
Database: GenCC gene-disease validity submissions
Identifier: MONDO:0018940

Genes (7):
- RPH3A (rabphilin 3A): limited (autosomal recessive, Ambry Genetics)
- CHD8 (chromodomain helicase DNA binding protein 8): limited (autosomal dominant, Ambry Genetics)
- UNC13A (unc-13 homolog A): limited (autosomal recessive, PanelApp Australia) PMID:27648472 PMID:28192369
- UNC50 (unc-50 inner nuclear membrane RNA binding protein): moderate (autosomal recessive, PanelApp Australia) PMID:29016857 PMID:33820833
- GMPPB (GDP-mannose pyrophosphorylase B): strong (autosomal recessive, Genomics England PanelApp)
- CHRNE (cholinergic receptor nicotinic epsilon subunit): definitive (autosomal recessive, Illumina) PMID:7531341 PMID:7538206
- PLEC (plectin): strong (autosomal recessive, Genomics England PanelApp)
